# photosensitivity disease

Organism: Homo sapiens
Source: Alliance of Genome Resources disease annotations
Evidence codes: IAGP association of genotype and phenotype; IEP expression pattern

Abnormal responses to sunlight or artificial light due to extreme reactivity of light-absorbing molecules in tissues. It refers almost exclusively to skin photosensitivity, including sunburn, reactions due to repeated prolonged exposure in the absence of photosensitizing factors, and reactions requiring photosensitizing factors such as photosensitizing agents and certain diseases. With restricted reference to skin tissue, it does not include photosensitivity of the eye to light, as in photophobia or photosensitive epilepsy.

Associated genes (3):
- HLA-DRB1 (major histocompatibility complex, class II, DR beta 1): implicated, IAGP PMID:11369906
- BRD2 (bromodomain containing 2): implicated, IAGP PMID:16516380
- ELN (elastin): marker, IEP PMID:18753059

Further genes annotated to more specific terms (18):
ERCC2, XPC, ERCC5, GTF2H5, TERF2, ERCC4, POLH, ERCC1, FERMT2, FERMT3, ERCC6, XPA, ERCC8, DDB1, ERCC3, FERMT1, DDB2, UVSSA

Identifier: DOID:3159
Synonyms: actinic dermatitis; Actinic Reticuloid Syndrome; Actinic Reticuloid Syndromes; Chronic Actinic Dermatitis; Photodermatitis; Photosensitivity Disorder
Parent terms: is a dermatitis; is a skin disease
Child terms with annotated genes: xeroderma pigmentosum (12); UV-sensitive syndrome (3); Kindler syndrome (3); photosensitive trichothiodystrophy (3)
